Organism: Drosophila melanogaster
Source: Alliance of Genome Resources disease annotations
Evidence codes: IEA electronic annotation

Associated genes (9):
- Ppt1 (Palmitoyl-protein thioesterase 1): implicated via orthology, IEA based on ppt-1 (Cel)
- Ppt2 (Palmitoyl-protein Thioesterase 2): implicated via orthology, IEA based on Ppt2 (Mmu)
- Sod2 (Superoxide dismutase 2 (Mn)): implicated via orthology, IEA based on SOD2 (Hsa)
- anne (anne boleyn): implicated via orthology, IEA based on YPK9 (Sce)
- rtet (tetracycline resistance): implicated via orthology, IEA based on YCR023C (Sce)
- cathD (cathepsin D): implicated, CEA (Df(2R)CA53|cathD<1>) PMID:15837574; CEA (cathD<1>) PMID:15837574; CEC (cathD<1>) PMID:19761846
- Csp (Cysteine string protein): implicated via orthology, IEA based on dnj-14 (Cel)
- Cln3 (Cln3): implicated via orthology, IEA based on cln-3.1 (Cel), cln-3.2 (Cel), cln-3.3 (Cel)
- spin (spinster): implicated, CEA (P{PZ}spin<10403>|spin<Delta58>) PMID:29046397; CEA (P{lacW}spin<k09905>|P{PZ}spin<10403>) PMID:29046397

Further genes annotated to more specific terms (6):
CG10104, ClC-c, Cln7, CtsF, sax, Sbds

Disease: neuronal ceroid lipofuscinosis
A group of severe neurodegenerative diseases characterized by intracellular accumulation of autofluorescent wax-like lipid materials (CEROID; LIPOFUSCIN) in neurons. There are several subtypes based on mutations of the various genes, time of disease onset, and severity of the neurological defects such as progressive DEMENTIA; SEIZURES; and visual failure.
Identifier: DOID:14503
Synonyms: Batten Mayou Disease; Ceroid Storage Disease; hereditary ceroid lipofuscinosis; Kuf's disease; Kuf's disease autosomal recessive; Kuf's Diseases
Parent terms: is a Nervous System Heredodegenerative Disorders; is a lipid storage disease
Child terms with annotated genes: neuronal ceroid lipofuscinosis 4 (1); neuronal ceroid lipofuscinosis 1 (2); neuronal ceroid lipofuscinosis 7 (2); neuronal ceroid lipofuscinosis 10 (2); neuronal ceroid lipofuscinosis 13 (1); neuronal ceroid lipofuscinosis 3 (4)
